Transcription factor: HSFX1 (heat shock transcription factor family, X-linked 1)
Species: Homo sapiens
Database: ChEA3 tissue library, circulatory
Content: genes co-expressed with the factor in samples of this tissue

Co-expressed genes (300):
TMCC2, SPATA25, ADAMTS13, NHLRC4, PHC1P1, GGN, HSD17B1P1, FAM53A, SNPH, AC006987.6, ALOX12, PFN1P6, FBXL9P, TEKTIP1, TSNAXIP1, ZNF862, NYAP1, SSR4P1, EVI5L, PIGZ, P4HB, CARD9, RP11-599B13.6, MMP25, TTC36,
AC090958.5, INCA1, TBC1D3P5, SLC38A10, GJD3, AC112497.1, CTD-2135J3.4, RP11-302M6.4, TRPV4, PCSK4, CPLANE2, TMEM240, THAP8, C19orf81, KLHDC9, RP11-540D14.8, DUX4L50, RP11-178C3.8, AC018755.16, P3H4, LRRC75B, KIF28P, RP11-34P13.16, SCNN1D, GPAA1P1,
CEL, VPS9D1, CTC-281F24.5, HEXIM2, FOXA1, P3H3, RP11-216L13.17, F8A2, DNAAF19, DUSP8P5, TSSK6, NLGN2, APBB1, AC093162.5, BORCS6, MAN2B1, ZFP41, ACBD4, TSPEAR, ZNF513, RP11-290H9.2, FAM3D, TRIM46, PTBP1P, CMTM1,
HSD17B1, RP11-927P21.7, LOXL2, ACADVL, AC003682.17, VPS37D, SLC33A2, RP11-989E6.13, ZDHHC1, CHAD, GOLGA2P10, ENGASE, CDK2AP2P2, PANX2, AL513122.1, NHLRC1, RP11-460N20.3, HCFC1R1, NACAD, HSD11B1L, SEMA4G, PHOSPHO1, AC004837.3, TMEM132A, AC145212.2,
TMX2-CTNND1, HIC1, CHPF2, ARSA, CFAP119, GRID2IP, PGLS, LMTK3, ZBTB45, OSBPL5, ABCG4, CCDC154, RP11-565P22.6, CPT1C, HCG4P3, ANO8, ABHD8, NFE2L1, PARS2, FBXW9, RP11-434D2.10, UBTD1, MAPK7, MYPOP, C17orf100,
MADCAM1, SDF4, GAMT, RP13-128O4.3, AC129492.1, TRBJ2-7, PAOX, ACSF2, OXLD1, TBC1D3, JMJD7, DAGLA, MAP3K10, TPBGL, SMG6, CBLN3, VILL, FBF1, METTL25B, PPP1R9B, IMPDH1P10, CCDC183, C11orf91, OPRL1, MOGS,
DLG4, COL4A6, AC145212.1, B4GALT7, TG, SPRN, MIR1199, RPL36P4, RFNG, CLSTN1, CAMTA2, B3GALT6, TRIM8, C11orf68, SAXO4, AC005077.14, THRA, IQSEC3P1, ERBB2, DTX2P1, CBARP, RP11-100G15.7, DUX4L9, ABCD1, TCAF2P1,
FAM171A2, TSC22D4, URAHP, SLC45A1, RRAS, DXO, STK36, PEX11G, ZBTB12, GRN, OR10AC1, RP5-878I13.2, NAT9, DNASE1L2, PCED1B, TEKT4P2, TNFSF12, KRT19, NDST2, ZNF775, FAM167B, SLC25A42, TULP2, FAM187A, HCG9P5,
GAPDHS, CANT1, GAA, CTB-50L17.10, ZGLP1, MAMSTR, HOXB8, GIPC1, LIMK1, LRRC20, RP4-816N1.8, RP11-5A19.5, NLRX1, ASMTL, TRIM74, TH, IQSEC2, SLC39A13, FAM90A1, AC004754.3, TUBG2, SUMO2P17, PCYOX1L, SUFU, PPP1R3F,
HBQ1, ZNF524, ZBTB7B, TMEM121, NAGLU, NEURL4, RP11-228M15.1, CFAP184, TBC1D3D, ZNF446, SPACDR, RTN2, GNRHR2P1, ZNF653, FAM86MP, TMEM129, ATP5MF-PTCD1, RAB5C, POLL, ARR3, CHMP6, FAM86FP, BTBD2, CEND1, TMEM115,
RAI1, TRBV30, MOSPD3, TRIM3, COL17A1, EPOR, SPHK2, TTLL11, GGT1, TMEM175, ZBTB42, CTA-963H5.5, PCDHGC4, ANKRD34A, NME4, GPR108, ZNF768, RP11-229P13.27, TRMT2A, RP11-887P2.3, HS1BP3, LRFN3, MGAT5B, MEF2B, MEGF8,
SLC16A3, NCKAP5L, CCDC188, AL049829.1, RP4-669P10.19, SHISA4, NUCB1, MINK1, FAAP100, RP11-579D7.8, BOK, SLC4A11, INPPL1, PRKXP1, CTXN1, HDAC11, CYB5D2, C16orf86, RP11-298A10.1, IFT27, PLD3, KRTAP5-2, MMP17, TRIM62, XKR8
